PCDHB11 (Homo sapiens): relations recorded in curated interaction databases

PCDHB11 interacts with ATF6 (IntAct/BioGRID) [PMID 28514442]; ATF6B (IntAct/BioGRID) [PMID 28514442]; ATP13A2 (IntAct/BioGRID) [PMID 28514442]; ATP2A3 (IntAct/BioGRID) [PMID 28514442, 33961781]; BCL2L11 (IntAct/BioGRID) [PMID 28514442, 33961781]; BPNT2 (IntAct/BioGRID) [PMID 28514442]; C1orf43 (IntAct/BioGRID) [PMID 28514442]; C2CD2L (IntAct/BioGRID) [PMID 28514442, 33961781]; CBX4 (IntAct/BioGRID) [PMID 28514442]; CBX6 (IntAct/BioGRID) [PMID 28514442, 33961781]; CCDC8 (BioGRID) [PMID 33961781]; CDC6 (IntAct/BioGRID) [PMID 28514442, 33961781]; CELSR3 (IntAct/BioGRID) [PMID 28514442, 33961781]; DAG1 (IntAct/BioGRID) [PMID 28514442, 33961781]; DCBLD2 (IntAct/BioGRID) [PMID 28514442, 33961781]; EGFR (IntAct/BioGRID) [PMID 28514442]; EIF2AK3 (IntAct/BioGRID) [PMID 28514442]; EMILIN2 (IntAct/BioGRID) [PMID 28514442, 33961781]; ERF (IntAct/BioGRID) [PMID 28514442, 33961781]; ETV3 (IntAct/BioGRID) [PMID 28514442, 33961781]; FLYWCH2 (IntAct/BioGRID) [PMID 28514442, 33961781]; HIGD2A (IntAct/BioGRID) [PMID 28514442, 33961781]; HLA-A (IntAct) [PMID 28514442]; IQCB1 (IntAct/BioGRID) [PMID 28514442]; ITPRIP (IntAct/BioGRID) [PMID 28514442].
PCDHB11 interacts with LINGO1 (IntAct/BioGRID) [PMID 28514442, 33961781]; LRIF1 (IntAct/BioGRID) [PMID 28514442]; LTBP1 (IntAct/BioGRID) [PMID 28514442, 33961781]; MACO1 (IntAct/BioGRID) [PMID 28514442, 33961781]; MANEAL (BioGRID) [PMID 33961781]; MAP7 (IntAct/BioGRID) [PMID 28514442]; MICU1 (IntAct/BioGRID) [PMID 28514442, 33961781]; MYLK3 (BioGRID) [PMID 33961781]; NEK4 (IntAct/BioGRID) [PMID 28514442]; PCDHB12 (IntAct/BioGRID) [PMID 28514442, 33961781]; PCDHB13 (IntAct/BioGRID) [PMID 28514442, 33961781]; PCDHB5 (BioGRID) [PMID 33961781]; PDZD8 (IntAct/BioGRID) [PMID 28514442, 33961781]; PEAK1 (IntAct/BioGRID) [PMID 28514442, 33961781]; PNPLA6 (BioGRID) [PMID 33961781]; PPP1R21 (BioGRID) [PMID 33961781]; PUS1 (IntAct/BioGRID) [PMID 28514442]; RPL23 (IntAct/BioGRID) [PMID 28514442, 33961781]; SAMD1 (IntAct/BioGRID) [PMID 28514442, 33961781]; SDCBP (IntAct/BioGRID) [PMID 28514442, 33961781]; SPECC1 (IntAct/BioGRID) [PMID 28514442, 33961781]; ST7 (IntAct/BioGRID) [PMID 28514442, 33961781]; ST7L (IntAct/BioGRID) [PMID 28514442, 33961781]; TAF6L (BioGRID) [PMID 33961781]; TMTC2 (IntAct/BioGRID) [PMID 28514442, 33961781].
PCDHB11 interacts with TP53I13 (IntAct/BioGRID) [PMID 28514442, 33961781]; TRPC4AP (BioGRID) [PMID 33961781]; TTC17 (IntAct/BioGRID) [PMID 28514442, 33961781]; USP30 (IntAct/BioGRID) [PMID 28514442]; VWA1 (IntAct/BioGRID) [PMID 28514442, 33961781]; XRCC1 (IntAct/BioGRID) [PMID 28514442, 33961781].